# Hereditary mixed polyposis syndrome

Organism: Homo sapiens
Source: Orphanet rare diseases and associated genes

Hereditary mixed polyposis syndrome (HMPS) describes an autosomal dominantly inherited large-bowel disease characterized by the presence of a mixture of hyperplastic, atypical juvenile and adenomatous polyps that are associated with an increased risk of developing colorectal cancer if left untreated.

Associated genes (2):
- BMPR1A (bone morphogenetic protein receptor type 1A): disease-causing germline mutation(s) (loss of function), PMID:16525031
- GREM1 (gremlin 1, DAN family BMP antagonist): disease-causing germline mutation(s), PMID:22561515

Identifier: ORPHA:157794
Parent terms: is a Intestinal polyposis syndrome; is a Genetic intestinal polyposis
